# Plag1

Organism: Mus musculus
Source: miEAA, miRTarBase mature

microRNAs (25):
mmu-miR-466m-3p, mmu-miR-467g, mmu-miR-466e-3p, mmu-miR-669m-3p, mmu-miR-362-3p, mmu-miR-466c-3p, mmu-miR-466b-3p, mmu-miR-467f, mmu-miR-466p-5p, mmu-miR-466d-3p, mmu-miR-329-3p, mmu-miR-466a-3p, mmu-miR-466a-5p, mmu-miR-466f-3p, mmu-miR-1187, mmu-miR-466i-3p, mmu-miR-466e-5p, mmu-miR-466p-3p, mmu-miR-297b-3p, mmu-miR-1b-5p, mmu-miR-466o-3p, mmu-miR-466n-3p, mmu-miR-1198-5p, mmu-miR-669f-3p, mmu-miR-511-3p
